Organism: Danio rerio
Source: FishEnrichr library GO Biological Process GeneRIF
Set type: genes linked to the term through PubMed papers that mention both

Genes (10):
ocrl inppl1b inpp5d ip6k2a bcl2l10 pip5k1aa inppl1a ippk ptbp1a shha

Set: inositol phosphate biosynthetic process (GO:0032958)
